Organism: Rattus norvegicus
Source: miEAA, GO Annotations indirect mature

microRNAs (1):
rno-miR-542-3p

microRNA set: regulation of superoxide anion generation (GO:0032928)
